# cell fate transformation to body wall muscle

Organism: Caenorhabditis elegans
Source: WormBase phenotype annotations

Animals develop body wall muscle from precursor cells that do not normally produce body wall muscle.

Genes whose perturbation gives this phenotype (2):
- gsk-3 (Glycogen synthase kinase-3): (RNAi) WBPaper00003645
- mom-4 (Mitogen-activated protein kinase kinase kinase mom-4): (allele) WBPaper00003574

Identifier: WBPhenotype:0002187
Parent terms: is a cell fate transformation
